Relations of Homo sapiens ADCY6 in MSigDB transcription factor motif sets, through Pathway Commons

ADCY6 has its expression controlled by AR; GATA1; GATA6; HAND1; HSF1; LMO2; MYOD1; NKX2-1; NR3C1; OR5I1; PGR.